Organism: Homo sapiens
Source: ChEA3 tissue library, lung
Content: genes co-expressed with the factor in samples of this tissue

Co-expressed genes (300):
BORCS6, TUBA4A, CARD19, H3P6, CNPY3, ZFAND2B, ADIPOR1, ORAI1, TMEM50A, UBE2F, RAB33A, GABARAPL2, CDKN2D, MOB2, PAIP2, TMEM140, SNRPN, ICAM2, SMIM3, FERMT3, DEDD, MIF4GD, KIF2A, BBLN, MFNG,
MAPRE2, CGRRF1, COMMD7, UBAC2, BIN2, OAZ1, TMEM185A, OST4, ZCCHC17, DOK2, GRAP2, SLC10A3, NDUFAF3, TXNL4B, DYNLRB1, SRSF8, SUSD3, TPST2, TBPL1, RPA1, AKIRIN2, ARHGDIB, RAB4A, PDCD10, NT5C3A,
NUTF2, MARCHF2, SVIP, GPR55, CCT6A2P, RAB37, OSTF1, CD99, PCMT1, ISCU, FBXO7, CCND3, UBL4A, AC129492.1, CCL5, LSM1, WBP2, CTC-435M10.3, MIR1199, RGS10, TRAPPC1, ANKRD55, LPAR5, NT5M, PCP2,
ZNF271P, FXYD5, SCN1B, AC007906.1, CRYL1, TSPAN2, MPP1, FKBP1B, RP11-1180F24.1, ACRBP, LGALS12, CKLF-CMTM1, SELENOT, ARL6IP5, SNCA, ASB8, GATA1, R3HDM4, PIP4P2, RDH11, CAMTA1, MAP3K7CL, MAX, GPSM3, VAMP7,
PPBPP2, SMIM5, LAMTOR1, EMC3, ALOX12, SMDT1, SNX3, NFE2, GMPR, SEPTIN6, TREML1, ASS1P1, MLC1, PTCRA, RP11-550F7.1, TUBA8, MAP1LC3B, GPR137, YPEL5, ARPC1B, YIF1B, RP11-578F21.9, PRUNE1, PTP4A2P2, STMP1,
GFI1B, LY6G6F, RNF5, UIMC1, CXCR2P1, SPX, GP6, TSPAN33, PPBP, DDX11L2, CFAP161, ILK, AGBL5, RAB8A, BRK1, DDX11L9, SCGB1C2, GPX1, B3GALT4, TBC1D25, RP3-370M22.8, SCGB1C1, XPNPEP1, TREX1, TMEM219,
RUFY1, IKBKG, DYTN, DAPP1, CLEC1B, ITGA2B, METTL21EP, CPNE5, RGS18, CABP5, SDHAF2, PIP4K2A, SUPT4H1, CA2, THEM5, SWI5, FAM110A, CCT6A3P, NAT8B, SLC39A3, CMTM5, MPIG6B, HBQ1, GLYATL1P1, NDUFA6,
LAT, FRMD3, GP9, TRPC2, LDLRAP1, PLEKHA8P1, NCKIPSD, PVALB, TMEM91, TM6SF1, P2RX1, RNASEK, PF4, RAB32, KIF28P, GLYATL1P2, CATSPER1, GET1, ATL1, CRBN, AKAP19, NMNAT3, RP11-142C4.4, PSTPIP2, INKA1,
TAGLN2, LY6G5C, RGS6, RP11-142C4.5, ENKUR, PEF1, ST3GAL3, SNN, AMZ2P1, SLC35D2, MTFR1L, VPS28, PGRMC1, WASHC3, CTD-3214H19.16, MED12L, LIMS1, RSU1, GNG11, CHMP6, TMEM40, ARF1, AQP10, HEXIM2, BSCL2,
TCTA, SIAH2, VN1R110P, ANXA7, EIF1B, TRIM58, B2M, GP1BA, LY6G6D, SH3BGRL, RSPH14, ABHD4, GRB14, DCLRE1A, MFSD2B, PLAAT1, SLA2, DNAJB6, SLFN14, PTPN18, SPDYC, AP000705.8, CTD-2021K4.1, TMCC2, LAMP5,
PCIF1, DDX11L10, MLH3, YWHAH, TRBV7-5, PAOX, PF4V1, TSPAN32, CTSW, LYPLAL1, NCK2, CH17-472G23.2, TAF10, GPR18, MINDY1, ACCSL, H2AC6, GSTO1, MMD, GTF2B, CNST, OR2B6, TNNC2, FUNDC2, CETP,
PRDX6, CARD16, CTSA, CIDECP1, UGT2B28, SERF2, RAP1B, HEMGN, DIMT1, RP11-798K23.5, DDX11L16, CD226, GSTA6P, TUBB1, STXBP2, DOK1, RHCE, PARK7, SH3BGRL3, ARLN, HACD4, P2RY12, DAMA-236L13.19, BEND2, H1-6

Transcription factor: THAP11 (THAP domain containing 11)
